Compounds and their targets, Probes & Drugs
Organism: Homo sapiens

PD216137: PIP4K2C (biochemical pActivity 6.82; cellular pActivity 6.82)
PD216153: PIP4K2C (biochemical pActivity 7.11; cellular pActivity 7.11)
PI5P4Ks-IN-2: PIP4K2C (biochemical pActivity 7.17; cellular pActivity 6.1)
PD216151: PIP4K2C (biochemical pActivity 7.17; cellular pActivity 7.17)
PD216155: PIP4K2C (biochemical pActivity 7.19; cellular pActivity 7.19)
CVM-05-002: PIP4K2C (biochemical pActivity 8.8); PIP4K2A (biochemical pActivity 6.57); PIP4K2B (biochemical pActivity 5.77)
PD215932: PIP4K2C (cellular pActivity 6.32)
PD215926: PIP4K2C (cellular pActivity 6.36)
PD216147: PIP4K2C (cellular pActivity 6.52)
PD215934: PIP4K2C (cellular pActivity 6.58)
PD215928: PIP4K2C (cellular pActivity 6.74)
PD215936: PIP4K2C (cellular pActivity 7.1)
PD215930: PIP4K2C (cellular pActivity 7.66)
TMX-4153: PIP4K2C (degrader; biochemical pActivity 8.36; cellular pActivity 7.38)
GSK1379757: PIP4K2C (inhibitor; biochemical pActivity 5.78)
ARUK2001607: PIP4K2C (inhibitor; biochemical pActivity 7.62; cellular pActivity 6.6)
SGC-PI5P4Kγ/MYLK4-1: PIP4K2C (inhibitor; biochemical pActivity 7.72; cellular pActivity 7.17); MYLK4 (inhibitor; biochemical pActivity 7.92; cellular pActivity 7.85)
ISA-2011B: PIP5K1A (inhibitor)
UNC 3230: PIP5K1C (biochemical pActivity 7.39)
PD237539: PIP5K1C (cellular pActivity 9.1)
PD157843: PIR (biochemical pActivity 5.99)
PD134649: PIR (biochemical pActivity 7.57); HSF1 (cellular pActivity 6.35)
PD134650: PIR (biochemical pActivity 7.74); HSF1 (cellular pActivity 5.58)
PD181700: PK6 (biochemical pActivity 5.37); PDGFRB (cellular pActivity 5.82)
PD129456: PK7 (biochemical pActivity 6.47)
OAG: PKD1 (biochemical pActivity 6.84); PRKCA (biochemical pActivity 6.64); PRKCD (biochemical pActivity 6.65)
(-)-Indolactam V: PKD1 (biochemical pActivity 7.37); PRKCD (biochemical pActivity 7.73); PRKCA (biochemical pActivity 7.9)
PD093922: PKD1 (biochemical pActivity 9.46); PRKCA (biochemical pActivity 9.85); PRKCD (biochemical pActivity 9.25)
TENELLONE A: PKG (biochemical pActivity 4.9)
TENELLONE B: PKG (biochemical pActivity 5.06)
PD061866: PKG (biochemical pActivity 6.25); CDPK1 (biochemical pActivity 6.25)
PD061300: PKG (biochemical pActivity 6.94); CDPK1 (biochemical pActivity 6.94)
BK3: PKG (biochemical pActivity 7.82); CDPK1 (biochemical pActivity 7.82)
BK7: PKG (biochemical pActivity 8.42); CDPK4 (biochemical pActivity 8.4); CDPK1 (biochemical pActivity 8.42)
MBP146-78: PKG (biochemical pActivity 9.15)
ML10: PKG (inhibitor; biochemical pActivity 9.24)
PS210: PKH2 (biochemical pActivity 4.22); PDPK1 (biochemical pActivity 4.88)
ETAVOPIVAT: PKLR (activator, allosteric modulator; biochemical pActivity 6.95; drug target); USP9X (biochemical pActivity 5.7)
PD242613: PKLR (biochemical pActivity 4.64); PKM (biochemical pActivity 5.89)
PD096072: PKLR (biochemical pActivity 4.7); PKM (biochemical pActivity 4.14); PYK (biochemical pActivity 6.05)
